Organism: Homo sapiens
Source: miEAA, GO Annotations indirect mature

microRNAs (167):
hsa-let-7c-5p, hsa-let-7e-5p, hsa-miR-1-3p, hsa-miR-106a-5p, hsa-miR-106b-3p, hsa-miR-106b-5p, hsa-miR-10a-5p, hsa-miR-10b-5p, hsa-miR-1184, hsa-miR-1207-3p, hsa-miR-1257, hsa-miR-125a-5p, hsa-miR-126-3p, hsa-miR-126-5p, hsa-miR-1260b, hsa-miR-1267, hsa-miR-127-5p, hsa-miR-1273h-3p, hsa-miR-129-1-3p, hsa-miR-1304-3p, hsa-miR-1306-5p, hsa-miR-132-3p, hsa-miR-135b-3p, hsa-miR-138-2-3p, hsa-miR-142-5p,
hsa-miR-15a-5p, hsa-miR-15b-5p, hsa-miR-16-5p, hsa-miR-17-5p, hsa-miR-186-5p, hsa-miR-190a-3p, hsa-miR-1910-3p, hsa-miR-1915-3p, hsa-miR-192-5p, hsa-miR-195-5p, hsa-miR-205-3p, hsa-miR-206, hsa-miR-20a-5p, hsa-miR-20b-5p, hsa-miR-2110, hsa-miR-215-5p, hsa-miR-216b-3p, hsa-miR-298, hsa-miR-302a-3p, hsa-miR-302b-3p, hsa-miR-302c-3p, hsa-miR-302d-3p, hsa-miR-302e, hsa-miR-3065-5p, hsa-miR-30a-3p,
hsa-miR-30c-1-3p, hsa-miR-30c-2-3p, hsa-miR-30d-3p, hsa-miR-30e-3p, hsa-miR-31-3p, hsa-miR-3140-3p, hsa-miR-3150a-3p, hsa-miR-3163, hsa-miR-3192-5p, hsa-miR-320a-3p, hsa-miR-320b, hsa-miR-320c, hsa-miR-320d, hsa-miR-329-3p, hsa-miR-33a-5p, hsa-miR-33b-5p, hsa-miR-3609, hsa-miR-362-3p, hsa-miR-3622a-3p, hsa-miR-3622b-3p, hsa-miR-367-5p, hsa-miR-3678-3p, hsa-miR-3680-3p, hsa-miR-370-3p, hsa-miR-3714,
hsa-miR-372-3p, hsa-miR-373-3p, hsa-miR-3941, hsa-miR-410-3p, hsa-miR-423-3p, hsa-miR-424-5p, hsa-miR-4260, hsa-miR-4271, hsa-miR-4284, hsa-miR-4320, hsa-miR-4418, hsa-miR-4429, hsa-miR-4463, hsa-miR-4477a, hsa-miR-4487, hsa-miR-450a-2-3p, hsa-miR-4524a-5p, hsa-miR-4524b-5p, hsa-miR-4652-3p, hsa-miR-4725-3p, hsa-miR-4726-3p, hsa-miR-4733-5p, hsa-miR-4747-5p, hsa-miR-4778-5p, hsa-miR-4790-3p,
hsa-miR-4796-3p, hsa-miR-497-5p, hsa-miR-501-3p, hsa-miR-502-3p, hsa-miR-503-5p, hsa-miR-509-3-5p, hsa-miR-509-5p, hsa-miR-510-5p, hsa-miR-512-5p, hsa-miR-5196-5p, hsa-miR-519d-3p, hsa-miR-520a-3p, hsa-miR-520b-3p, hsa-miR-520c-3p, hsa-miR-520d-3p, hsa-miR-520e-3p, hsa-miR-526b-3p, hsa-miR-548ah-5p, hsa-miR-548c-3p, hsa-miR-548l, hsa-miR-548n, hsa-miR-5572, hsa-miR-5590-3p, hsa-miR-5680, hsa-miR-580-5p,
hsa-miR-603, hsa-miR-605-3p, hsa-miR-6072, hsa-miR-6128, hsa-miR-613, hsa-miR-619-3p, hsa-miR-640, hsa-miR-646, hsa-miR-6511a-5p, hsa-miR-6516-5p, hsa-miR-664b-5p, hsa-miR-6731-5p, hsa-miR-6741-3p, hsa-miR-6763-5p, hsa-miR-6764-5p, hsa-miR-6765-3p, hsa-miR-6780b-5p, hsa-miR-6787-3p, hsa-miR-6788-5p, hsa-miR-6790-3p, hsa-miR-6810-5p, hsa-miR-6814-5p, hsa-miR-6818-5p, hsa-miR-6821-3p, hsa-miR-6838-5p,
hsa-miR-6840-3p, hsa-miR-6857-5p, hsa-miR-6878-5p, hsa-miR-6890-3p, hsa-miR-6891-3p, hsa-miR-6893-3p, hsa-miR-7-1-3p, hsa-miR-7-2-3p, hsa-miR-7156-3p, hsa-miR-7843-3p, hsa-miR-7851-3p, hsa-miR-8085, hsa-miR-8485, hsa-miR-873-3p, hsa-miR-9-3p, hsa-miR-93-5p, hsa-miR-95-5p

microRNA set: protein phosphorylated amino acid binding (GO:0045309)
